brain stem infarction
Homo sapiens, Harmonizome dataset DISEASES Text-mining Gene-Disease Association Evidence Scores

Set type: disease
Association: gene-disease associations from automated text-mining of biomedical literature
Measurement: association by text-mining

Genes (26):
- FGB (fibrinogen beta chain)
- OR10R2 (olfactory receptor family 10 subfamily R member 2)
- CRLF1 (cytokine receptor like factor 1)
- CLEC3A (C-type lectin domain family 3 member A)
- CLEC2B (C-type lectin domain family 2 member B)
- CLEC10A (C-type lectin domain containing 10A)
- CANX (calnexin)
- PNMA2 (PNMA family member 2)
- PLAT (plasminogen activator, tissue type)
- CDSN (corneodesmosin)
- HTR1A (5-hydroxytryptamine receptor 1A)
- GLA (galactosidase alpha)
- MEFV (MEFV innate immunity regulator, pyrin)
- POMC (proopiomelanocortin)
- CD22 (CD22 molecule)
- APOH (apolipoprotein H)
- F3 (coagulation factor III, tissue factor)
- LEP (leptin)
- MMP3 (matrix metallopeptidase 3)
- PRTN3 (proteinase 3)
- LPA (lipoprotein(a))
- COG2 (component of oligomeric golgi complex 2)
- PROS1 (protein S)
- TH (tyrosine hydroxylase)
- TAC1 (tachykinin precursor 1)
- CD19 (CD19 molecule)
